GO term: opioid peptide activity
Species: Danio rerio
Database: Gene Ontology annotations
Description: Naturally occurring peptide that is an opioid (any non-alkaloid having an opiate-like effect that can be reversed by naloxone or other recognized morphine antagonist). These include Leu- and Met-enkephalin, dynorphin and neoendorphin, alpha, beta, gamma and delta endorphins formed from beta-lipotropin, various pronase-resistant peptides such as beta casamorphin, and other peptides whose opiate-like action seems to be indirect.
Identifier: GO:0001515
Parent terms: is a receptor ligand activity
Aspect: molecular function
Evidence codes: IBA biological aspect of ancestor

Genes annotated directly (2):
- penka (proenkephalin a): enables, IBA
- pnoca (prepronociceptin a): enables, IBA
